Organism: Canis lupus familiaris
Source: Gene Ontology annotations
Aspect: molecular function
Evidence codes: IEA electronic annotation

Genes annotated directly (1):
- CMAH (cytidine monophospho-N-acetylneuraminic acid hydroxylase): enables, IEA

GO term: CMP-N-acetylneuraminate monooxygenase activity
Catalysis of the reaction: CMP-N-acetyl-beta-neuraminate + 2 Fe(II)-[cytochrome b5] + 2 H+ + O2 = CMP-N-glycoloyl-beta-neuraminate + 2 Fe(III)-[cytochrome b5] + H2O.
Identifier: GO:0030338
Synonyms: CMP-N-acetylneuraminic acid hydroxylase activity
Parent terms: is a oxidoreductase activity, acting on paired donors, with incorporation or reduction of molecular oxygen, another compound as one donor, and incorporation of one atom of oxygen
